Exaggerated rugosity of the labia majora
Homo sapiens, Human Phenotype Ontology gene annotations

Marked rugae formation of the skin of the labia majora.

Identifier: HP:0030913
Synonyms: Scrotum-like labia majora
Parent terms: is a Abnormal labia majora morphology

Genes with this phenotype in their diseases (1):
- NR5A1 (nuclear receptor subfamily 5 group A member 1): 46,XY sex reversal 3 (OMIM:612965, 1/4)
